microRNA set: GO2001238 positive regulation of extrinsic apoptotic signaling pathway
Species: Mus musculus
Database: miEAA, miRWalk GO mature

microRNAs (11):
mmu-miR-103-3p, mmu-miR-107-3p, mmu-miR-124-3p, mmu-miR-134-5p, mmu-miR-155-5p, mmu-miR-17-5p, mmu-miR-19b-3p, mmu-miR-24-3p, mmu-miR-297a-5p, mmu-miR-301b-3p, mmu-miR-340-5p
